aflatoxin metabolic process
Macaca mulatta, Gene Ontology annotations

The chemical reactions and pathways involving aflatoxin, a fungal metabolite found as a contaminant in moldy grains that induces liver cancer. Aflatoxin induces a G to T transversion at codon 249 of p53, leading to its inactivation. Aflatoxin is converted to a chemical carcinogen by P450.

Identifier: GO:0046222
Synonyms: aflatoxin metabolism
Parent terms: is a mycotoxin metabolic process
Child terms with annotated genes: aflatoxin catabolic process (2)
Aspect: biological process
Evidence codes: IEA electronic annotation

Genes annotated directly (2):
- CYP2W1 (cytochrome P450 family 2 subfamily W member 1): involved in, IEA
- CYP3A43 (cytochrome P450 family 3 subfamily A member 43): involved in, IEA

Further genes annotated to more specific terms (2):
LOC715623, AKR7A2
